autosomal recessive nonsyndromic hearing loss 89
Homo sapiens, GenCC gene-disease validity submissions

Identifier: MONDO:0013489

Genes (1):
- KARS1 (lysyl-tRNA synthetase 1): strong (autosomal recessive, Labcorp Genetics (formerly Invitae)) PMID:23768514; limited (autosomal recessive, G2P) PMID:23768514; strong (autosomal recessive, PanelApp Australia) PMID:14975237 PMID:23768514
